Organism: Mus musculus
Source: Mouse Genome Informatics, Mammalian Phenotype annotations of single-gene genotypes

Genes whose perturbation gives this phenotype (19):
- Atrn (attractin): Atrn<mg-6J>/Atrn<mg-6J> PMID:11444801
- Cacna2d2 (calcium channel, voltage-dependent, alpha 2/delta subunit 2): Cacna2d2<du>/Cacna2d2<du> PMID:4177347
- Dbx1 (developing brain homeobox 1): Dbx1<tm1Tmj>/Dbx1<tm1Tmj> PMID:20680010
- Galc (galactosylceramidase): Galc<twi>/Galc<twi> PMID:12270695
- Gli3 (GLI-Kruppel family member GLI3): Gli3<Xt>/Gli3<Xt> PMID:6049666
- Hgs (HGF-regulated tyrosine kinase substrate): Hgs<tn>/Hgs<tn> PMID:6024256
- inad: inad/inad PMID:15859351
- Lpo (lactoperoxidase): Lpo<em1Zlu>/Lpo<em1Zlu> PMID:34127712
- Mycn (Mycn proto-oncogene, bHLH transcription factor): Mycn<tm1Par>/Mycn<tm1Par> PMID:1459449
- Ndufs4 (NADH:ubiquinone oxidoreductase core subunit S4): Ndufs4<tm1.1Rpa>/Ndufs4<tm1.1Rpa> PMID:22653057
- Phox2b (paired-like homeobox 2b): Phox2b<tm1Jbr>/Phox2b<tm1Jbr> PMID:14627719
- Pou4f1 (POU domain, class 4, transcription factor 1): Pou4f1<tm1Nat>/Pou4f1<tm1Nat> PMID:8876243
- Rap1gds1 (RAP1, GTP-GDP dissociation stimulator 1): Rap1gds1<tm1Ytk>/Rap1gds1<tm1Ytk> PMID:10793158
- Scube1 (signal peptide, CUB domain, EGF-like 1): Scube1<tm1Rbya>/Scube1<tm1Rbya> PMID:18303018
- Trappc9 (trafficking protein particle complex 9): Trappc9<em1Xyli>/Trappc9<em1Xyli> PMID:33208359
- Ube4b (ubiquitination factor E4B): Ube4b<tm1Kei>/Ube4b<+> PMID:16314518
- Uchl1 (ubiquitin carboxy-terminal hydrolase L1): Uchl1<gad>/Uchl1<gad> PMID:3340629
- Vac14 (Vac14 homolog (S. cerevisiae)): Vac14<Gt(RRP155)Byg>/Vac14<Gt(RRP155)Byg> PMID:17956977
- Zfp423 (zinc finger protein 423): Zfp423<Gt(XB409)Byg>/Zfp423<Gt(XB409)Byg> PMID:17524391

Further genes annotated to more specific terms (11):
- Bhlhe22 (basic helix-loop-helix family, member e22)
- Cbll
- Dcc (DCC netrin 1 receptor)
- hpc (hyperspiny Purkinje cell)
- Kdm6b (KDM1 lysine (K)-specific demethylase 6B)
- Kif2a (kinesin family member 2A)
- Ntn1 (netrin 1)
- Olig3 (oligodendrocyte transcription factor 3)
- Rora (RAR-related orphan receptor alpha)
- tip (tippy)
- Unc5c (unc-5 netrin receptor C)

Phenotype: abnormal medulla oblongata morphology
any structural anomaly in the most caudal region of the brainstem that lies directly rostral to the spinal cord; includes regions responsible for autonomic functions such as digestion, breathing and control of heart rate
Identifier: MP:0000846
Synonyms: abnormal myelencephalon morphology
Parent terms: is a abnormal hindbrain morphology; is a abnormal brainstem morphology
Child terms with annotated genes: abnormal inferior olivary complex morphology (7); abnormal medulla oblongata anterior median fissure morphology (4); abnormal pre-Botzinger complex morphology (2); abnormal retrotrapezoid nucleus morphology (1)
